# skeletal system morphogenesis

Organism: Homo sapiens
Source: Harmonizome dataset GO Biological Process Annotations 2025
Set type: biological process
Association: gene-biological process associations from curated gene annotations
Measurement: association by literature curation

The process in which the anatomical structures of the skeleton are generated and organized. (Gene Ontology, GO_0048705)

Genes (44):
- ALX1 (ALX homeobox 1)
- ANKRD11 (ankyrin repeat domain 11)
- ATG9A (autophagy related 9A)
- ATG9B (autophagy related 9B)
- CYP26B1 (cytochrome P450 family 26 subfamily B member 1)
- DSCAML1 (DS cell adhesion molecule like 1)
- DYNC2I1 (dynein 2 intermediate chain 1)
- FBN2 (fibrillin 2)
- FGFR1 (fibroblast growth factor receptor 1)
- FGFR2 (fibroblast growth factor receptor 2)
- FGFR3 (fibroblast growth factor receptor 3)
- FUZ (fuzzy planar cell polarity protein)
- HHIP (hedgehog interacting protein)
- HOXA3 (homeobox A3)
- HOXA4 (homeobox A4)
- HOXA9 (homeobox A9)
- HOXB3 (homeobox B3)
- HOXB4 (homeobox B4)
- HOXB9 (homeobox B9)
- HOXC4 (homeobox C4)
- HOXC9 (homeobox C9)
- HOXD3 (homeobox D3)
- HOXD4 (homeobox D4)
- HOXD9 (homeobox D9)
- IFITM5 (interferon induced transmembrane protein 5)
- LAMA5 (laminin subunit alpha 5)
- LRP5 (LDL receptor related protein 5)
- LTF (lactotransferrin)
- MEGF8 (multiple EGF like domains 8)
- MMP13 (matrix metallopeptidase 13)
- OSR2 (odd-skipped related transciption factor 2)
- PDGFRA (platelet derived growth factor receptor alpha)
- RAB33B (RAB33B, member RAS oncogene family)
- RFLNA (refilin A)
- RFLNB (refilin B)
- SFRP4 (secreted frizzled related protein 4)
- SIX1 (SIX homeobox 1)
- SKI (SKI proto-oncogene)
- SOX11 (SRY-box transcription factor 11)
- SPEF2 (sperm flagellar and cilia associated 2)
- TBX4 (T-box transcription factor 4)
- TFAP2A (transcription factor AP-2 alpha)
- TGFBR1 (transforming growth factor beta receptor 1)
- WWOX (WW domain containing oxidoreductase)

Link: http://amigo.geneontology.org/amigo/term/GO:0048705
